# GALNT2

Organism: Homo sapiens
Source: miEAA, miRTarBase mature

microRNAs (28):
- hsa-let-7b-5p
- hsa-miR-1226-3p
- hsa-miR-1271-3p
- hsa-miR-1909-5p
- hsa-miR-214-5p
- hsa-miR-3200-3p
- hsa-miR-33b-3p
- hsa-miR-3612
- hsa-miR-432-5p
- hsa-miR-4443
- hsa-miR-4710
- hsa-miR-485-5p
- hsa-miR-515-3p
- hsa-miR-519e-3p
- hsa-miR-550a-3-5p
- hsa-miR-550a-5p
- hsa-miR-5690
- hsa-miR-650
- hsa-miR-6514-3p
- hsa-miR-6515-5p
- hsa-miR-6811-3p
- hsa-miR-6813-3p
- hsa-miR-6884-5p
- hsa-miR-7-5p
- hsa-miR-7855-5p
- hsa-miR-7977
- hsa-miR-98-5p
- hsa-miR-99b-3p
